Organism: Mus musculus
Source: Gene Ontology annotations
Aspect: biological process
Evidence codes: IBA biological aspect of ancestor; IDA direct assay; IEA electronic annotation; IMP mutant phenotype; ISO sequence orthology; ISS sequence or structural similarity

Genes annotated directly (7):
- Dnajc24 (DnaJ heat shock protein family (Hsp40) member C24): involved in, IMP PMID:18765564; IEA
- Dph1 (diphthamide biosynthesis 1): involved in, IDA PMID:15485916; IMP PMID:24895408; IEA; ISS; 1 more
- Dph2 (DPH2 homolog): involved in, IDA PMID:15485916; IEA; ISS; IBA; 1 more
- Dph3 (diphthamine biosynthesis 3): involved in, IMP PMID:16648478; IEA; ISS; IBA; 1 more
- Dph5 (diphthamide biosynthesis 5): involved in, IDA PMID:15485916; IEA; ISS
- Dph6 (diphthamine biosynthesis 6): involved in, IBA; IEA; ISO PMID:23169644
- Dph7 (diphthamine biosynethesis 7): involved in, ISS; IBA; IEA; ISO; 1 more

GO term: protein histidyl modification to diphthamide
The modification of peptidyl-histidine to 2'-(3-carboxamido-3-(trimethylammonio)propyl)-L-histidine, known as diphthamide, found in translation elongation factor EF-2. The process occurs in eukaryotes and archaea but not eubacteria.
Identifier: GO:0017183
Synonyms: peptidyl-diphthamide anabolism from peptidyl-histidine; peptidyl-diphthamide biosynthetic process from peptidyl-histidine; peptidyl-diphthamide formation from peptidyl-histidine; peptidyl-diphthamide synthesis from peptidyl-histidine
Parent terms: is a protein modification process
